# cell fate determination (GO:0001709)

Organism: Rattus norvegicus
Source: miEAA, GO Annotations indirect mature

microRNAs (2):
rno-miR-200a-3p rno-miR-652-3p
